# respiratory chain complex IV assembly (GO:0008535)

Organism: Homo sapiens
Source: miEAA, GO Annotations indirect mature

microRNAs (222):
hsa-miR-597-5p, hsa-miR-4267, hsa-miR-6819-5p, hsa-miR-4764-5p, hsa-let-7c-5p, hsa-miR-520b-3p, hsa-miR-20b-5p, hsa-miR-7-2-3p, hsa-miR-6875-3p, hsa-miR-4726-5p, hsa-miR-6737-5p, hsa-let-7b-5p, hsa-miR-33b-3p, hsa-miR-92a-3p, hsa-miR-377-5p, hsa-miR-520a-3p, hsa-miR-542-3p, hsa-miR-3122, hsa-miR-608, hsa-miR-5100, hsa-miR-106a-5p, hsa-miR-3129-5p, hsa-miR-19b-3p, hsa-miR-6499-3p, hsa-miR-6747-5p,
hsa-miR-592, hsa-miR-4472, hsa-miR-372-3p, hsa-miR-6765-5p, hsa-miR-4480, hsa-miR-4796-3p, hsa-miR-495-5p, hsa-miR-484, hsa-miR-766-3p, hsa-miR-130b-3p, hsa-miR-650, hsa-miR-3613-3p, hsa-miR-5008-5p, hsa-miR-6086, hsa-miR-4328, hsa-miR-372-5p, hsa-miR-449c-3p, hsa-miR-196a-5p, hsa-miR-3681-3p, hsa-miR-6800-5p, hsa-miR-3672, hsa-miR-4659a-3p, hsa-miR-642b-3p, hsa-miR-6742-3p, hsa-miR-4659b-3p,
hsa-miR-495-3p, hsa-miR-3135a, hsa-miR-128-3p, hsa-miR-28-3p, hsa-miR-1180-5p, hsa-miR-3689b-3p, hsa-miR-744-5p, hsa-miR-519c-3p, hsa-miR-4447, hsa-miR-4697-5p, hsa-miR-4506, hsa-miR-95-5p, hsa-miR-93-5p, hsa-miR-371a-3p, hsa-miR-450a-1-3p, hsa-miR-17-5p, hsa-miR-4705, hsa-miR-6883-5p, hsa-let-7e-5p, hsa-miR-196b-5p, hsa-miR-7855-5p, hsa-miR-4676-5p, hsa-miR-6511a-5p, hsa-miR-520d-3p, hsa-miR-3666,
hsa-miR-6846-5p, hsa-miR-1910-3p, hsa-miR-371a-5p, hsa-miR-3942-3p, hsa-miR-302b-3p, hsa-miR-5590-3p, hsa-miR-4717-3p, hsa-miR-301b-3p, hsa-miR-4640-5p, hsa-miR-621, hsa-miR-6779-5p, hsa-miR-526b-3p, hsa-miR-7977, hsa-miR-6864-3p, hsa-miR-455-3p, hsa-miR-5688, hsa-miR-6516-5p, hsa-miR-548ah-5p, hsa-miR-301a-3p, hsa-miR-6510-3p, hsa-miR-1273h-5p, hsa-miR-887-5p, hsa-miR-199a-5p, hsa-miR-186-5p, hsa-miR-7114-3p,
hsa-miR-382-5p, hsa-miR-539-5p, hsa-miR-4537, hsa-miR-6849-3p, hsa-miR-7515, hsa-miR-101-3p, hsa-miR-454-3p, hsa-miR-4701-3p, hsa-miR-6776-5p, hsa-miR-6890-5p, hsa-miR-26a-5p, hsa-miR-1257, hsa-miR-4488, hsa-miR-3689c, hsa-miR-6788-5p, hsa-miR-199b-5p, hsa-miR-373-3p, hsa-miR-6799-5p, hsa-miR-519b-3p, hsa-miR-6089, hsa-miR-302c-3p, hsa-miR-4728-5p, hsa-miR-4651, hsa-miR-296-3p, hsa-miR-1827,
hsa-miR-205-3p, hsa-miR-8062, hsa-miR-302a-3p, hsa-miR-515-3p, hsa-miR-3179, hsa-miR-199b-3p, hsa-miR-302d-3p, hsa-miR-602, hsa-miR-505-5p, hsa-miR-4710, hsa-miR-6720-5p, hsa-miR-432-3p, hsa-miR-6513-5p, hsa-miR-2113, hsa-miR-2355-5p, hsa-miR-20a-5p, hsa-miR-552-5p, hsa-miR-96-5p, hsa-miR-342-5p, hsa-miR-3609, hsa-miR-7-1-3p, hsa-miR-1288-5p, hsa-miR-30c-1-3p, hsa-miR-199a-3p, hsa-miR-6785-5p,
hsa-miR-98-5p, hsa-miR-568, hsa-miR-3913-5p, hsa-miR-19a-3p, hsa-miR-6721-5p, hsa-miR-1237-5p, hsa-miR-216a-3p, hsa-miR-1343-5p, hsa-miR-142-5p, hsa-miR-106b-5p, hsa-miR-16-5p, hsa-miR-642a-3p, hsa-miR-508-5p, hsa-miR-6848-5p, hsa-miR-383-3p, hsa-miR-519a-3p, hsa-miR-30b-3p, hsa-miR-7106-5p, hsa-miR-373-5p, hsa-miR-6762-5p, hsa-miR-4257, hsa-miR-448, hsa-miR-320c, hsa-miR-590-3p, hsa-miR-6512-3p,
hsa-miR-575, hsa-miR-144-3p, hsa-miR-1262, hsa-miR-1304-5p, hsa-miR-3689a-3p, hsa-miR-371b-5p, hsa-miR-616-5p, hsa-miR-520a-5p, hsa-miR-4761-5p, hsa-miR-4712-3p, hsa-miR-153-3p, hsa-miR-520c-3p, hsa-miR-2467-3p, hsa-miR-1251-3p, hsa-miR-661, hsa-miR-6845-5p, hsa-miR-541-3p, hsa-miR-939-5p, hsa-miR-6827-5p, hsa-miR-30c-2-3p, hsa-miR-4295, hsa-miR-520e-3p, hsa-miR-6812-5p, hsa-miR-320a-3p, hsa-miR-3612,
hsa-miR-525-5p, hsa-miR-3614-5p, hsa-miR-3944-5p, hsa-miR-6780a-5p, hsa-miR-519d-3p, hsa-miR-654-5p, hsa-miR-873-3p, hsa-miR-618, hsa-miR-6736-5p, hsa-miR-302c-5p, hsa-miR-149-3p, hsa-miR-509-3p, hsa-miR-371b-3p, hsa-miR-519e-3p, hsa-miR-218-5p, hsa-miR-6864-5p, hsa-miR-302e, hsa-miR-6500-3p, hsa-miR-143-5p, hsa-miR-6073, hsa-miR-130a-3p, hsa-miR-4664-5p
